# T helper 1(Th2) cell, Undefined

Organism: Mus musculus
Source: CellMarker 2.0
Tissue: Undefined
Condition: normal

Marker genes (1):
- Tbx21 (T-box 21): experiment (PMID 33462455)

Cell Ontology: CL:0000545
Papers: A fresh look at the T helper subset dogma . Nature immunology 2021 (PMID 33462455)
